Organism: Homo sapiens
Source: Human Reference Atlas ASCT+B tables
Organ: allen brain
References: Bakken, Trygve E et al. 2021. “Comparative Cellular Analysis of Motor Cortex in Human, Marmoset and Mouse.” Nature 598 (7879): 111–19. https://doi.org/10.1038/s41586-021-03465-8.; https://doi.org/10.1038/s41586-021-03465-8

Gene markers (3):
- SLC22A3 (solute carrier family 22 member 3)
- ABI3BP (ABI family member 3 binding protein)
- IQGAP2 (IQ motif containing GTPase activating protein 2)

Cell type: Inh L3-5 VIP HS3ST3A1, allen brain
Located in: Primary motor cortex
